Organism: Homo sapiens
Source: ChEA3 tissue library, osteoblast
Content: genes co-expressed with the factor in samples of this tissue

Co-expressed genes (300):
ZNF610 SMO FCGR1A MPZL3 NLRC4 UBE2H HIPK2 LRRC3 PCDHB3 NFE2L1 PIGV ADCY5 GPRC5C RP5-981L23.2 DNAJB9 F11 RP11-364B14.3 ZNF425 DAB2 ZNF285 FAM89A GIPC2 INHBE SCG2 TMEM185A
VPS37A UBFD1 GPR27 CLN8 APBB2 H1-12P MAP1LC3B NRBF2 TREML4 CDK6 ZDHHC9 KRT18P34 FAT3 DCAF6 SPRN CERS6 GCC1 RP3-455H14.1 HSF2BP MSANTD4 PRNP DNAJB4 RAB10 SLAMF8 TREML3P
SEMA3E SARAF APC2 KIF1A CLCN3 PRRG1 RAB6B SEL1L3 RSL24D1P9 CALB2 MIA2 NPTXR NGRN NAP1L2 ZNF658B OSGIN2 ZBED8L EXD2 CDHR1 KCNK1 CENPVL1 RP11-141O19.1 PRR15 DLG1 SIGLEC9
CCDC127 ALMS1P1 RP11-15P13.1 SLC39A6 NRCAM PIK3R2 NXPE4 CTTNBP2 SRPX2 CTD-2028E8.1 BP-21264C1.1 FTH1P6 PCDHGA3 NALF1 SPRED2 KDM4A AC073135.7 SEPTIN14P13 SEPTIN14P3 SEPT14P9 RP11-407A16.1 CD99L2 RGS3 B4GALT6 DIRC1
NR3C2 TFEC PCDHB5 TSC22D3 SIGLEC18P GPR35 CTD-2313J17.3 LIMK2 PCDHB9 GPT2 DDX39BP2 KIF3C TMEM41A RP11-529A4.4 OPN3 GCLC MUC7 PCDHB2 PEX12 GALNT11 CEACAMP7 SLCO2B1 SLC45A2 NCDN SLC6A9
ZFP2 ANKRD46 RTN4 MANBA BFAR CSRNP3 RP11-178H8.3 SCX C7orf25 AC009237.17 AC009238.7 BCDIN3D GABRA5 SLC25A23 RCN1 SMCO3 TBX19 PNLIPRP3 C3orf85 ADAM21 ZDHHC11 AC010731.4 C19orf12 CDH10 LRIF1
FHIT KCTD1 TPRG1L ABC13-48559800H2.1 RP11-408P14.1 HMGB3P8 CYB561A3 ME1 DCDC2C RAP1GAP ZNF260 RP11-385D13.1 FAM220A AKR1C5P PCDHB8 SERPINA3 DCBLD2 ACTRT3 MEX3C TBC1D20 ADAMDEC1 IL36RN IL36B TRBV30 SDK2
GRM3 TENM3 CLEC19A TG OOSP1 RALA FBXL16 SUPT20HL2 HSPD1P14 AC063979.1 ALG1L14P APOOP4 ARF4P4 ASH2LP1 B4GALNT2P1 BNIP3P23 CCNHP1 CFTRP1 CTD-2049O17.1 MRPS35P2 MTCYBP11 NDUFS5P2 OR13C5 OR2L6P OR2V1
OR5H7P RBM48P1 RP11-210L7.1 RP11-265D20.1 RP11-325O24.1 RP11-342A23.1 RP11-440D17.2 RP11-585K6.2 RP11-856M7.7 PCDHAC2 MTCYBP21 SLC26A2 PCDHA10 RP11-126O22.5 CFL1P7 CTD-2309H9.4 GSTA11P QTRT1P1 RP11-790I12.4 TRBV24OR9-2 RNF14 TSSK6 ZNF816 AC009518.3 ATP8A2
EXOC2 MTHFD2P3 OR9I2P STOX2 AC018512.1 ZNF175 PLA2G12A ATP10D PGAM1P1 PAPPA CUBNP2 SPRR2A PLEKHG1 AC004231.7 FNBP1L ZFAND3 MXD1 AC073387.2 KLHL4 KCTD8 HTR2B ZNF616 CELSR3 AKIRIN1 ARSK
DEXI RAB2A LRP12 SULT4A1 NRP2 ITM2B SIAH2 CUBN RNF187 ZNF322 MORC1 BEX4 TDRP PCLO GPR155 VDAC1P10 SCRG1 FTH1P11 ABCB10P4 RP13-977E11.1 GID4 PHOSPHO1 OR5BA1P BBS10 CLDN12
MEMO1P4 MAPRE3 GNPTAB EPB41 IGF2R COL21A1 FTH1P15 COL8A1 MPZL1 SERPINA9 TSPAN5 MAP2K4P1 MMAA CD36 SOX17 THNSL1 RP11-84O12.3 SDAD1P1 OOSP2 INPP4B CTD-2320J21.1 HSPA1L HDAC11 NANOGNBP2 GUCA1C

Transcription factor: ZNF391 (zinc finger protein 391)
